# interleukin-1 binding

Organism: Canis lupus familiaris
Source: Gene Ontology annotations
Aspect: molecular function
Evidence codes: IEA electronic annotation

Binding to interleukin-1.

Genes annotated directly: enables, IEA (4):
A2M, IL1R1, IL1R2, TRIM16

Further genes annotated to more specific terms (1):
- IL1RN (interleukin 1 receptor antagonist)

Identifier: GO:0019966
Synonyms: IL-1 binding
Parent terms: is a growth factor binding; is a cytokine binding
Child terms with annotated genes: interleukin-1 receptor antagonist activity (1)
